# mitochondrial ribonuclease p complex

Organism: Homo sapiens
Source: Harmonizome dataset COMPARTMENTS Text-mining Protein Localization Evidence Scores
Set type: cellular component
Association: protein-cellular component associations from automated text-mining of biomedical literature
Measurement: association by text-mining

A ribonuclease P complex located in the mitochondrion of a eukaryotic cell, where it catalyzes the 5' endonucleolytic cleavage of precursor tRNAs to yield mature tRNAs. The subunit composition of mitochondrial ribonuclease P complexes varies between species, but the complex often contains a single RNA molecule and a single protein molecule. (Gene Ontology, GO_0030678)

Genes (21):
- PRORP (protein only RNase P catalytic subunit)
- TRMT10C (tRNA methyltransferase 10C, mitochondrial RNase P subunit)
- FSIP1 (fibrous sheath interacting protein 1)
- HSD17B10 (hydroxysteroid 17-beta dehydrogenase 10)
- POMP (proteasome maturation protein)
- RPP14 (ribonuclease P/MRP subunit p14)
- PTCD1 (pentatricopeptide repeat domain 1)
- SYNGAP1 (synaptic Ras GTPase activating protein 1)
- RNASEH2A (ribonuclease H2 subunit A)
- ELAC2 (elaC ribonuclease Z 2)
- RNASEH1 (ribonuclease H1)
- FAM20C (FAM20C golgi associated secretory pathway kinase)
- HSPE1 (heat shock protein family E (Hsp10) member 1)
- GYPA (glycophorin A (MNS blood group))
- HSD17B6 (hydroxysteroid 17-beta dehydrogenase 6)
- RPS3 (ribosomal protein S3)
- ATP5PO (ATP synthase peripheral stalk subunit OSCP)
- TOMM20 (translocase of outer mitochondrial membrane 20)
- PTGS1 (prostaglandin-endoperoxide synthase 1)
- NDUFAB1 (NADH:ubiquinone oxidoreductase subunit AB1)
- DICER1 (dicer 1, ribonuclease III)
